Dicarboxylic aciduria
Homo sapiens, DisGeNET, all sources

UMLS: C1856432
Class: Finding

Score 0.1 to 0.3 (8):
ACADL, ACADM, ACADVL, SLC25A20, HADH, ACAD8, ACAD9, SLC52A1
